manganese ion transmembrane transporter activity
Xenopus tropicalis, Gene Ontology annotations

Enables the transfer of manganese (Mn) ions from one side of a membrane to the other.

Identifier: GO:0005384
Parent terms: is a transition metal ion transmembrane transporter activity
Aspect: molecular function
Evidence codes: IBA biological aspect of ancestor; ISS sequence or structural similarity

Genes annotated directly (4):
- slc11a2 (solute carrier family 11 member 2): enables, IBA
- tmem165 (transmembrane protein 165): enables, IBA
- slc39a14 (solute carrier family 39 (zinc transporter), member 14): enables, ISS
- slc11a1 (solute carrier family 11 member 1): enables, IBA
